# ATP5D

Organism: Homo sapiens
Source: Enrichr library BioPlex 2017
Set type: proteins that physically interact with the named protein or belong to its complex
Resource: http://bioplex.hms.harvard.edu/

Genes (31):
ACTBL2, ARB2A, ATP5F1A, ATP5F1B, ATP5F1C, ATP5F1E, ATP5MC3, ATP5ME, ATP5MG, ATP5PB, ATP5PD, ATP5PO, AUH, COPB2, CPT2, DHRS4, LARS2, MT-ATP8, MTG2, MTIF2, MTNAP1, NDUFB5, NIPSNAP3A, PNPT1, PUS1,
RTN4IP1, SIRT3, SLC27A3, TOP3A, TSFM, YARS2
